Organism: Drosophila melanogaster
Source: Alliance of Genome Resources curated wild-type expression

Genes expressed here (26):
- Alk (Anaplastic lymphoma kinase): (adult stage, immunohistochemistry) PMID:21949657; (adult stage, in situ reporter) PMID:21949657
- arm (armadillo): (adult stage, immunohistochemistry) PMID:24035392
- Bsg (Basigin): (adult stage, in situ reporter)
- CG1640 (uncharacterized protein): (adult stage, in situ reporter)
- dlg1 (discs large 1): (adult stage, in situ reporter)
- Dop1R1 (Dopamine 1-like receptor 1): (adult stage, in situ reporter) PMID:27760793
- drk (downstream of receptor kinase): (adult stage, immunohistochemistry) PMID:24035392
- FoxP (Forkhead box P): (adult stage, in situ reporter) PMID:24747661
- GABA-B-R2 (metabotropic GABA-B receptor subtype 2): (adult stage, immunohistochemistry) PMID:22361394; (adult stage, in situ reporter) PMID:22361394
- gish (gilgamesh): (adult stage, immunohistochemistry) PMID:20826312
- hec (hector): (adult stage, in situ reporter) PMID:22140564
- homer (homer): (adult stage, immunohistochemistry) PMID:17460067
- ITP (Ion transport peptide): (adult stage, immunohistochemistry) PMID:18418898
- kcc (kazachoc): (adult stage, immunohistochemistry) PMID:16943550
- mGluR (metabotropic Glutamate Receptor): (adult stage, immunohistochemistry) PMID:22361394
- Nf1 (Neurofibromin 1): (adult stage, immunohistochemistry) PMID:21949657
- Optix (optix): (adult stage, in situ reporter) PMID:21530258
- ple (pale): (adult stage, immunohistochemistry) PMID:19597562; (adult stage, in situ reporter) PMID:21206762
- PlexA (Plexin A): (pharate adult stage P8, immunohistochemistry) PMID:28632130; (pupal stage P6, immunohistochemistry) PMID:28632130
- robo1 (roundabout 1): (adult stage, immunohistochemistry) PMID:18215236
- scrib (scribble): (adult stage, in situ reporter) PMID:27263975; (adult stage, immunohistochemistry) PMID:27263975
- Sema1a (Semaphorin 1a): (pharate adult stage P8, immunohistochemistry) PMID:28632130; (pharate adult stage P9, immunohistochemistry) PMID:28632130; 1 more
- SIFa (SIFamide): (adult stage, immunohistochemistry) PMID:21165976
- SLC22A (SLC22A family member): (adult stage, immunohistochemistry) PMID:27146270
- smid (smallminded): (adult stage, in situ reporter) PMID:10512977
- VGlut (Vesicular glutamate transporter): (adult stage, immunohistochemistry) PMID:18302156; (adult stage, in situ reporter) PMID:18302156; 1 more

Further genes annotated to more specific terms (1):
dnc

Structure: protocerebral bridge
A handle bar-shaped synaptic neuropil located just posterior to the fan-shaped body. Its lateral edge ends at the posterior end of the inferior clamp (ICL) near the medial equatorial fascicle (MEF). A row of 18 connected slices (9 on each side of the midline, numbered 1-9 from medial to lateral) that forms a dorso-posteriorly located part of the central complex embedded in the cortex between the calyces of the two mushroom bodies.
Identifier: FBbt:00003668
Synonyms: PB; PCB
Parent terms: is a synaptic neuropil domain; part of adult central complex
Child terms with annotated genes: protocerebral bridge glomerulus (2)
